Organism: Homo sapiens
Source: miEAA, miRWalk GO mature

microRNAs (21):
hsa-let-7b-5p hsa-miR-1-3p hsa-miR-103a-3p hsa-miR-1226-3p hsa-miR-124-3p hsa-miR-130b-3p hsa-miR-132-3p hsa-miR-148b-3p hsa-miR-155-5p hsa-miR-18a-3p hsa-miR-193b-3p hsa-miR-21-5p hsa-miR-222-3p hsa-miR-26b-5p hsa-miR-27a-3p hsa-miR-30c-5p hsa-miR-328-3p hsa-miR-335-5p hsa-miR-34a-5p hsa-miR-484 hsa-miR-9-5p

microRNA set: GO0090286 cytoskeletal anchoring at nuclear membrane
